Organism: Caenorhabditis elegans
Source: Gene Ontology annotations
Aspect: biological process
Evidence codes: IGI genetic interaction; IMP mutant phenotype

Genes annotated directly (5):
- efn-4 (Ephrin-4): involved in, IGI with ptp-3 PMID:12403719; IGI with ptp-3, vab-1 PMID:12403719; IGI with vab-1 PMID:12403719; IMP PMID:12403719
- gad-1 (Gastrulation defective protein 1): involved in, IMP PMID:9659931
- hmp-1 (Alpha-catenin-like protein hmp-1;Vinculin): involved in, IGI with sax-7 PMID:20515680
- hmp-2 (Armadillo/beta-catenin-like repeat protein;Beta-catenin-like protein hmp-2): involved in, IGI with sax-7 PMID:20515680
- hmr-1 (Cadherin-related hmr-1): involved in, IGI with sax-7 PMID:20515680

GO term: cell migration involved in gastrulation
The migration of individual cells within the blastocyst to help establish the multi-layered body plan of the organism (gastrulation). For example, the migration of cells from the surface to the interior of the embryo (ingression).
Identifier: GO:0042074
Parent terms: is a ameboidal-type cell migration; part of gastrulation
